Curated Gene Ontology annotations of one organism
Evidence codes: EXP inferred from experiment

host cell endoplasmic reticulum membrane (cellular component, GO:0044167)
- ORF1 (RNA-directed RNA polymerase): located in, EXP PMID:23097452; located in, EXP PMID:30169907; located in, EXP PMID:28154139
- ORF3 (Movement protein): located in, EXP PMID:21377183; located in, EXP PMID:19819513

host cell wall (cellular component, GO:0044158)
- ORF3: located in, EXP PMID:15708588

Organism: Red clover necrotic mosaic virus
